Transcription factor: MYBL2 (MYB proto-oncogene like 2)
Species: Homo sapiens
Database: ChEA3 tissue library, skin
Content: genes co-expressed with the factor in samples of this tissue

Co-expressed genes (300):
CDT1 CDCA5 RECQL4 E2F1 POLD1 TOMM40 UBE2S PKMYT1 DYNC2I2 LIG1 TEDC2 MCM2 MAZ SSRP1 KIFC1 SNRPB MCM5 CHTF18 RPS2 THOP1 ASF1B FEN1 SNRPA MRPL12 LMNB2
BCL2L12 RCC1 TIMELESS AURKB H2AX EMD TROAP ADISSP XRCC3 ALYREF MCM7 TCOF1 PLK1 TCF19 WDR5 SUV39H1 MRPL37 CENPH INO80E ARRB2 KHSRP DHFR TACC3 PRPF19 RAC3
TONSL CDK4 CCHCR1 U2AF2 MCM4 DDN SPINDOC TRIM28 SF3A2 FBL CDC25A HNRNPAB DCAF15 ACD EIF5A PRMT1 ATAD3A TEAD4 PELP1 PRELID1 SENP3 FANCG PAGR1 NCAPD2 CDK16
MRPS34 ORC1 TUFM HDHD5 POLD2 SRM ESPL1 RUVBL2 NRGN LMNB1 PPM1G LSM4 SMIM45 FANCA TMUB1 SGTA SLC25A10 NLE1 PTBP1 SF3A1 TELO2 PPP5C TRAP1 PARD6A CCDC86
MCM3 PES1 CALM3 PARP1 YDJC CDC20 CDC45 POLA2 PAQR4 ZMYND19 HIRIP3 UBE2M SMARCB1 MDC1 SIGMAR1 CAD SLC25A39 FOXM1 CENPO PDXP NUP188 TYMS C1QBP SLC2A4RG RFC2
BOP1 GFER PRRC2A IRAK1 GRWD1 RNPS1 PSRC1 CKS1B HASPIN AHCY SMARCD1 VARS2 CDC6 PTGES2 MLST8 CHERP NCAPG2 KLHDC3 MAD2L2 DHRS13 MRPL4 ENTR1 NDOR1 DCTPP1 PRR7
MED24 CDH24 WDR18 MTFP1 E2F4 HIRA PUSL1 SRRT C1QL4 PKN3 NCAPH RPSA MRPS2 CTU2 GTF2H4 ARMC6 KIF18B POC1A SF3B4 POLE AGBL5 GRK6 RAVER1 FANCI MRGBP
TUBA1B VARS1 PCNA FKBP4 PRR22 RRP7A MTHFD1 DTL GTSE1 RPA1 KATNB1 NPM3 SZRD1 RNASEH2A LRWD1 TRIP13 DUSP9 UBE2C DAZAP1 CHAF1A DOLPP1 SF3B2 MTA1 PHF5A NUBP2
PPP1R14B NOC4L MRPL11 PA2G4 ILF3 DDX11 DNMT1 PSMD3 CLN6 NONO BANF1 WBP11 RANGAP1 PPAN CDKN2A TMEM201 LLGL1 RBM10 NEURL4 MTA2 DGKZ HNRNPL GPS1 KIF22 TUBB
SLC25A1 TUBB4B STIP1 EXO1 SRSF9 NOC2L RPS2P5 RFWD3 RNF126 JPT2 MCM6 BAX RNF40 RFC5 TPX2 PRKCSH DHX37 DDX54 DHX34 PRPS1 ERCC2 CCNO PFAS CDCA4 ADRM1
GOT2 SLC37A4 RPUSD1 INCENP TUBG1 MCM10 MPP2 RPL8 SNRNP25 MEN1 HDAC3 LSM7 RNF167 ZNF768 CFL1 RHOT2 NT5C3B CCDC124 ZBTB12 KCTD17 HSPBP1 TTLL12 CTDNEP1 TBL3 KHK
CHLSN TRABD RUVBL1 PSME3 AK2 NELFB RBM14 PPIH MZT2A STRN4 SLC25A22 AAMP HDGF RNF26 PFN1 TRMT61A RALY NCLN CEP131 MIF DUS3L RBM38 NUDC TRAF7 MPDU1
